positive regulation of glial cell differentiation
Caenorhabditis elegans, Gene Ontology annotations

Any process that activates or increases the frequency, rate or extent of glia cell differentiation.

Identifier: GO:0045687
Synonyms: positive regulation of glia cell differentiation; positive regulation of neuroglia differentiation; up regulation of glial cell differentiation; up-regulation of glial cell differentiation; upregulation of glial cell differentiation
Parent terms: is a positive regulation of gliogenesis; is a regulation of glial cell differentiation
Regulates: positively regulates glial cell differentiation
Aspect: biological process
Evidence codes: IMP mutant phenotype

Genes annotated directly (2):
- mls-2 (Homeobox protein mls-2): involved in, IMP PMID:18508862
- vab-3 (Paired box protein 6 homolog): involved in, IMP PMID:18508862
